Organism: Macaca mulatta
Source: Gene Ontology annotations
Aspect: molecular function
Evidence codes: IBA biological aspect of ancestor; IEA electronic annotation; ISS sequence or structural similarity

Genes annotated directly (7):
- CHRNB1: contributes to, IEA
- CHRNB3: contributes to, IBA
- CHRNB2: enables, IEA
- CHRNA1: contributes to, IEA; IBA
- ANXA9 (annexin A9): enables, IEA
- CHRNB4: enables, IEA
- CHRNA7: enables, IEA; ISS

Genes annotated directly: contributes to, IBA | enables, IEA (6):
- CHRNA2
- CHRNA3
- CHRNA4
- CHRNA5
- CHRNA6
- LOC719678

Further genes annotated to more specific terms (5):
- CHRM1
- CHRM2
- CHRM3
- CHRM4
- CHRM5

GO term: acetylcholine receptor activity
Combining with an acetylcholine receptor ligand and transmitting the signal from one side of the membrane to the other to initiate a change in cell activity.
Identifier: GO:0015464
Parent terms: is a transmembrane signaling receptor activity; is a postsynaptic neurotransmitter receptor activity
Child terms with annotated genes: G protein-coupled acetylcholine receptor activity (5)
